# ACAA

Organism: Homo sapiens
Source: DGIdb

Targets (4):
- TRPM2 (transient receptor potential cation channel subfamily M member 2): blocker; GuideToPharmacology
- TRPM8 (transient receptor potential cation channel subfamily M member 8): blocker; GuideToPharmacology
- TRPC6 (transient receptor potential cation channel subfamily C member 6): blocker; GuideToPharmacology
- TRPC3 (transient receptor potential cation channel subfamily C member 3): blocker; GuideToPharmacology
